Organism: Homo sapiens
Source: KEA3, HIPPIE library
Content: binding partners from HIPPIE

Interacting proteins (5):
HSP90AA1, SHMT1, HSP90AB1, MDM2, BAD

Kinase: PIM3 (Pim-3 proto-oncogene, serine/threonine kinase)
